MP_DECREASED_CIRCULATING_TESTOSTERONE_LEVEL
Mus musculus, MSigDB 2026.2.Mm, Mammalian Phenotype Ontology

reduction in the blood concentration of a potent androgen that promotes development of male secondary sex characteristics and the development of spermatozoa and may regulate sexual desire and help maintain bone and muscle health in both males and females

Exact source: MP:0002780

Members (49):
Nr1h3, Ddr2, Nhlh2, Lin28a, Npepps, Ggt1, Sgpl1, Pepd, Alk, Cux1, Prokr2, Npr1, Cdkn2c, Irs2, Lhx9, Plekha1, Kiss1r, Wwox, Lep, Esr1, Csf1, Bmi1, Cga, Fshr, Srgap3,
Tent5d, Egr1, Ndufa13, Magel2, Ncoa1, Lhcgr, Nr5a2, Brdt, Gata4, Safb, Lhb, Vip, Ar, Gnrhr, Otx1, Adra1b, Cyp17a1, Dhh, Ghr, Nr3c1, Cdkn1b, Usp26, Csnk1g2, Gprc6a
